Organism: Homo sapiens
Source: Harmonizome dataset GeneSigDB Published Gene Signatures
Set type: PubMedID
Association: gene-PubMedID associations by PubMedID of publication reporting gene signature
Measurement: association by data aggregation

Genes (32):
CA12, NMB, RPL34, RPL13, TPT1, RPL23, C1S, RAD23B, RPL36, TCN1, SPAG7, MSMB, HDAC2, JAK1, MATR3, IGF1, RPL30, RPS25, RPL41, RPL32, RPS24, TGFA, RPS18, CEBPA, RPLP2,
RPS8, RPL21, RPL37, RPL17, RPS29, RPL13A, RPL27A

Set: 15529182-Table2
Study: PMID:15529182
Link: http://genesigdb.org/genesigdb/signaturedetail.jsp?signatureId=15529182-Table2
